Organism: Mus musculus
Source: miEAA, miRWalk GO mature

microRNAs (1):
mmu-miR-9-5p

microRNA set: GO0004749 ribose phosphate diphosphokinase activity
